GO term: P450-containing electron transport chain
Species: Candida albicans SC5314
Database: Gene Ontology annotations
Description: A electron transport chain in which one or more electron carriers operate to transfer electrons from donors to a cytochrome P450 protein or domain. Electron carriers operating in this chain include FAD-containing flavoproteins or domains, FMN domains, ferredoxins and cytochrome b5. The reduced cytochrome P450 functions as the terminal oxidase and participates in a wide range of biochemical pathways.
Identifier: GO:0140647
Parent terms: is a electron transport chain
Aspect: biological process
Evidence codes: IEA electronic annotation

Genes annotated directly (1):
- YAH1 (adrenodoxin): acts upstream of or within, IEA
